# ZNF665 human tf ARCHS4 coexpression

Organism: Homo sapiens
Source: Enrichr library ARCHS4 TFs Coexp
Set type: genes whose expression correlates most with the named gene across public RNA-seq samples
Resource: http://amp.pharm.mssm.edu/archs4

Genes (299):
ABCB9, AC005176.2, AC012454.4, AC016712.1, AC073065.3, AC110926.4, AC111200.2, AC156455.2, ADAMTS4, ADAMTSL3, ADGRD2, AFMID, AL049794.1, AL353898.1, AL354828.2, ALG14, AMD1P4, AP005901.1, AP006285.1, AP006285.2, AP1M1, AP1S3, AP4S1, APOOL, ASB18,
ATG10, ATP1A4, BCAS4, BNIP3P28, C15orf40, C1orf167, C2CD3, C2orf81, C2orf92, C4orf36, C5AR2, CA5A, CABP4, CASP16P, CATIP, CATSPER2, CATSPERG, CCDC122, CCNB3P1, CDKL5, CEACAM22P, CFAP74, CFAP97D1, CHRNA7, CHST12,
CIBAR1P2, CLN3, CMB9-22P13.1, CNKSR3, CNR2, CRX, CRYBB2P1, CTB-134H23.3, CTC-281F24.3, CTD-2245F17.3, CTD-2521M24.4, CYB5R5, CYP3A43, CYSLTR1, DISP2, DRC8, EFCAB11, F2RL3, FAAP24, FAM153CP, FAM9B, FBXL18, FBXL20, FBXO48, FOXL2NB,
FTO, GABPB2, GEMIN6, GPR82, GRM6, GTF2IP7, GTF2IRD2, GYG2P1, HAP1, HCAR1, HELB, HERC2P5, HERC2P8, HINFP, HMGB1P39, HMGB1P8, HNRNPA1P54, HYKK, HYPK, IFT22, IGHVII-30-43, IZUMO2, KB-1980E6.2, KCNG4, KCNK6,
KCTD19, KIF6, KIR3DX1, KPNA5, KRTAP9-6, L2HGDH, LA16C-431H6.6, LCTL, LINC02210, LRMDA, LRRC36, LRRC57, LRRC74B, LRTOMT, LYPD5, LYRM4, MARVELD3, MAS1, MCF2L2, METTL2B, MGAT4C, MGC2752, MKRN9P, MOGAT3, MORN3,
MPLKIP, MPV17L, MRPS17P1, MTND4P30, MYCBPAP, NEK5, NEK8, NKAP, NOS1, NOTO, NPFFR1, NSRP1, NUGGC, ODF2L, OLA1P2, OLA1P3, OPA3, OPHN1, OR7D2, ORC4, ORC6, P2RX5-TAX1BP3, PAAF1, PCDHA4, PCDHA9,
PCDHB1, PCDHB13, PCDHGA6, PDCD6IPP2, PDE11A, PDE4C, PDZD7, PEX26, PGBD4, PKD1L2, PLA2G4C, PLEKHD1, PPP5D1P, PRR19, PRSS27, PTGES3L, RAD51D, RASGRP3, RILPL1, RP1-34L19.1, RP11-1016B18.1, RP11-111M22.2, RP11-153I24.5, RP11-153M7.3, RP11-15G8.1,
RP11-229P13.2, RP11-231P20.2, RP11-266L9.1, RP11-270M14.1, RP11-286N22.8, RP11-2I17.1, RP11-307A17.2, RP11-331G2.6, RP11-339B9.1, RP11-354K4.1, RP11-386I23.1, RP11-402K9.1, RP11-515E23.1, RP11-566K19.12, RP11-570L14.1, RP11-586D19.1, RP11-648O15.1, RP11-74M13.4, RP11-809N15.3, RP11-820K3.3, RP5-1000K24.2, RPS6KA5, RPS6P20, RSPH3, SAG,
SBF2, SCIMP, SENP7, SEPTIN14, SGK3, SH2D3A, SHE, SLC14A2, SLC25A16, SLC25A45, SLC26A8, SLC27A5, SLC28A2, SLC35E3, SLC36A2, SLC52A1, SLC9A4, SNRNP35, SPACA6, SPATA6L, SPINK9, SPIRE2, SPRYD4, TBC1D8B, TBXA2R,
TCEANC2, TCF23, TERB1, TLCD2, TMEM105, TMEM116, TMEM145, TMEM192, TMEM212, TMEM213, TMEM266, TMEM68, TMPRSS11BNL, TOGARAM2, TPTE2P2, TRIM72, TRIM73, TRMT10B, TSLIG3C, TSPAN10, TSSC2, UQCRHL, USHBP1, WDPCP, WTIP,
XKR9, XPNPEP3, YIPF4, YWHAQP5, ZBTB25, ZBTB8A, ZBTB8B, ZC3H12D, ZC3H8, ZDHHC24, ZKSCAN3, ZNF101, ZNF169, ZNF26, ZNF268, ZNF273, ZNF283, ZNF320, ZNF333, ZNF347, ZNF382, ZNF383, ZNF396, ZNF397, ZNF445,
ZNF470, ZNF506, ZNF527, ZNF554, ZNF556, ZNF674, ZNF70, ZNF713, ZNF716, ZNF726, ZNF766, ZNF774, ZNF788P, ZNF791, ZNF793, ZNF8, ZNF829, ZNF835, ZNF843, ZNF850, ZNF891, ZNF90P3, ZNF969P, ZNF99
